positive regulation of macrophage migration (GO:1905523)
Homo sapiens, miEAA, GO Annotations indirect mature

microRNAs (23):
- hsa-miR-1207-5p
- hsa-miR-128-3p
- hsa-miR-130a-3p
- hsa-miR-130b-3p
- hsa-miR-148b-3p
- hsa-miR-152-3p
- hsa-miR-184
- hsa-miR-185-5p
- hsa-miR-30b-5p
- hsa-miR-30c-5p
- hsa-miR-3135b
- hsa-miR-335-5p
- hsa-miR-4306
- hsa-miR-4644
- hsa-miR-4693-3p
- hsa-miR-505-3p
- hsa-miR-5192
- hsa-miR-5580-5p
- hsa-miR-6894-5p
- hsa-miR-7154-3p
- hsa-miR-765
- hsa-miR-766-5p
- hsa-miR-7847-3p
